microRNA set: transferrin receptor binding
Species: Homo sapiens
Database: miEAA, miRPathDB GO Molecular function mature

microRNAs (1):
hsa-miR-582-5p
